MTO1 (Homo sapiens): relations recorded in curated interaction databases

MTO1 interacts with AARS2 (BioGRID) [PMID 34079125]; ABTB2 (BioGRID) [PMID 33961781]; ACSM5 (BioGRID) [PMID 33961781]; ADAM7 (BioGRID) [PMID 33961781]; AGBL4 (BioGRID) [PMID 33961781]; AK4 (BioGRID) [PMID 33961781]; AMACR (BioGRID) [PMID 33961781]; APEX1 (BIND) [PMID 15674341]; ATF2 (BIND) [PMID 15546613]; BAG2 (BioGRID) [PMID 33961781]; BBS7 (IntAct/BioGRID) [PMID 28514442, 33961781]; BPNT1 (IntAct/BioGRID) [PMID 28514442, 33961781]; BRD1 (BioGRID) [PMID 31753913]; C4BPB (BioGRID) [PMID 26186194]; CAPN2 (BioGRID) [PMID 33961781]; CCNJL (IntAct/BioGRID) [PMID 26186194, 28514442, 33961781]; CDK20 (BioGRID) [PMID 33961781]; CLEC16A (BioGRID) [PMID 36538041]; CLPP (BioGRID) [PMID 32628020]; COMMD5 (BioGRID) [PMID 33961781]; CRTAC1 (IntAct/BioGRID) [PMID 28514442, 33961781]; CTNNB1 (BIND) [PMID 15735679]; DDX5 (BIND) [PMID 15660129]; DHDH (BioGRID) [PMID 33961781]; DNAJA2 (BioGRID) [PMID 33961781].
MTO1 interacts with DNAJC7 (IntAct/BioGRID) [PMID 28514442, 33961781]; DQX1 (IntAct/BioGRID) [PMID 28514442, 33961781]; DRC3 (BioGRID) [PMID 33961781]; E2F1 (BIND) [PMID 11799066, 11799067]; E2F4 (BIND) [PMID 11799066, 11799067, 15525513, 15782160]; ELP2 (BioGRID) [PMID 33961781]; EP300 (BIND) [PMID 11314031]; FAHD1 (BioGRID) [PMID 33961781]; FASTKD3 (IntAct) [PMID 20869947]; FEM1A (BioGRID) [PMID 33961781]; FKBP5 (BioGRID) [PMID 35271311]; FOXRED2 (BioGRID) [PMID 33961781]; GATD3 (BioGRID) [PMID 32877691]; GRSF1 (BioGRID) [PMID 32877691]; H4C1 (BIND) [PMID 15688035]; H4C11 (BIND) [PMID 15688035]; H4C12 (BIND) [PMID 15688035]; H4C13 (BIND) [PMID 15688035]; H4C14 (BIND) [PMID 15688035]; H4C15 (BIND) [PMID 15688035]; H4C16 (BIND) [PMID 15688035]; H4C2 (BIND) [PMID 15688035]; H4C3 (BIND) [PMID 15688035]; H4C4 (BIND) [PMID 15688035]; H4C5 (BIND) [PMID 15688035].
MTO1 interacts with H4C6 (BIND) [PMID 15688035]; H4C8 (BIND) [PMID 15688035]; H4C9 (BIND) [PMID 15688035]; HAX1 (BioGRID) [PMID 33961781]; HDAC1 (BIND) [PMID 15674334]; HERC2P9 (BioGRID) [PMID 33961781]; HSCB (IntAct/BioGRID) [PMID 28380382]; IARS2 (IntAct/BioGRID) [PMID 28514442, 33961781]; IL13RA2 (IntAct/BioGRID) [PMID 28514442, 33961781]; JUN (BIND) [PMID 15546613]; KCNK3 (IntAct) [PMID 36012204]; KDM1A (IntAct/BioGRID) [PMID 23455924]; KDM5A (BIND) [PMID 15949438]; KLHL10 (IntAct/BioGRID) [PMID 28514442]; LRP1 (IntAct/BioGRID) [PMID 28514442, 33961781]; LRRC23 (BioGRID) [PMID 33961781]; LURAP1 (BioGRID) [PMID 33961781]; LY6G5B (BioGRID) [PMID 33961781]; MAGEA9 (BioGRID) [PMID 33961781]; MAGEA9B (BioGRID) [PMID 33961781]; MALSU1 (BioGRID) [PMID 33961781]; MED1 (BIND) [PMID 15989967]; MED21 (BIND) [PMID 15989967]; MITF (BIND) [PMID 15716956]; MRPS2 (BioGRID) [PMID 33961781].
MTO1 interacts with MRPS24 (BioGRID) [PMID 33961781]; MTIF2 (BioGRID) [PMID 32877691]; MYC (BIND) [PMID 15856024]; MYL10 (BioGRID) [PMID 33961781]; NAA11 (BioGRID) [PMID 33961781]; NCAPH2 (IntAct/BioGRID) [PMID 28514442, 33961781]; NDUFS7 (BioGRID) [PMID 33961781]; NIPSNAP3A (BioGRID) [PMID 33961781]; NSUN5P1 (BioGRID) [PMID 33961781]; NXF2 (IntAct/BioGRID) [PMID 28514442, 33961781]; NXF2B (IntAct/BioGRID) [PMID 28514442, 33961781]; OXCT2 (BioGRID) [PMID 33961781]; PAX3 (BIND) [PMID 15688035]; PDHA1 (BioGRID) [PMID 34079125]; POLR2A (BIND) [PMID 15899964]; POLRMT (BIND) [PMID 16079853]; PRKCB (IntAct/BioGRID) [PMID 31980649]; PRNP (BioGRID) [PMID 36543142]; RABL2A (IntAct/BioGRID) [PMID 26186194, 28514442]; RB1 (BIND) [PMID 15716956, 15949438]; RBL2 (BIND) [PMID 15525513, 15949438]; RBP4 (IntAct/BioGRID) [PMID 28514442, 33961781]; RFXANK (BioGRID) [PMID 33961781]; RHOBTB1 (BIND) [PMID 15949438]; RHOBTB2 (BioGRID) [PMID 31871319].
MTO1 interacts with RHOG (BioGRID) [PMID 31871319]; SCGB2A2 (BioGRID) [PMID 33961781]; SDF4 (IntAct/BioGRID) [PMID 26186194, 28514442, 33961781]; SMARCA4 (BIND) [PMID 15780937]; SNX21 (BioGRID) [PMID 33961781]; SP1 (BIND) [PMID 11314031, 15674334]; SP3 (BIND) [PMID 11314031]; SSBP1 (BioGRID) [PMID 32877691]; SUV39H1 (IntAct/BioGRID) [PMID 23455924]; TAF1 (BIND) [PMID 15899964]; TAF4B (BIND) [PMID 15601843]; TENT5A (IntAct/BioGRID) [PMID 28514442, 33961781]; THBS3 (IntAct/BioGRID) [PMID 26186194, 28514442, 33961781]; THUMPD1 (BioGRID) [PMID 26186194]; TP53 (BIND) [PMID 15660129, 15674334, 15856012, 15989967, 16009130]; TP63 (BIND) [PMID 15856012]; TP73 (BIND) [PMID 15856012, 15893728]; TRIM43 (BioGRID) [PMID 33961781]; TRNAU1AP (BioGRID) [PMID 33961781]; TRUB2 (BioGRID) [PMID 32877691]; VPS26B (IntAct/BioGRID) [PMID 26496610]; YARS2 (BioGRID) [PMID 33961781]; YBEY (IntAct/BioGRID) [PMID 28514442, 33961781]; ZBTB17 (BIND) [PMID 15856024, 16142238].